microRNA set: mitochondrial tyrosyl-tRNA aminoacylation (GO:0070184)
Species: Homo sapiens
Database: miEAA, GO Annotations indirect mature

microRNAs (12):
hsa-miR-129-5p hsa-miR-16-5p hsa-miR-6864-3p hsa-miR-4999-3p hsa-miR-149-5p hsa-miR-6794-3p hsa-let-7f-5p hsa-miR-8055 hsa-miR-4524a-3p hsa-miR-3672 hsa-miR-4797-5p hsa-miR-3680-5p
